Disease: hypotrichosis 5
Species: Drosophila melanogaster
Database: Alliance of Genome Resources disease annotations
Description: A hypotrichosis that has material basis in a mutation on chromosome 1p21.1-q21.3.
Identifier: DOID:0110702
Synonyms: EPS8L3-RELATED CONDITION; HYPT5; Marie Unna hereditary hypotrichosis 2; MUHH2
Parent terms: is a autosomal dominant disease; is a hypotrichosis
Evidence codes: IEA electronic annotation

Associated genes (1):
- CG8907 (uncharacterized protein): implicated via orthology, IEA based on EPS8L3 (Hsa)
